intermediate stratum of r4BM
Mus musculus, Enrichr library Allen Brain Atlas

Set type: genes expressed above or below the brain average in a brain structure
Resource: http://www.brain-map.org/

Up-regulated or higher (301):
A1bg, Abca7, Abcc2, Abhd10, Abraxas2, Acadm, Acrbp, Adamdec1, Adamts2, Agr3, Aldh16a1, Ambn, Ampd2, Ank1, Ankrd55, Anln, Antkmt, Anxa5, Ap3s2, Apba1, Atp8a2, Atp8b1, Atpsckmt, Avl9, B3gnt8,
Baz2b, Bcl10, C10ORF88, C12ORF65, C1ORF115, C1ORF233, C1ORF74, C2ORF72, C6ORF15, Ca13, Cacng1, Capza3, Carmil2, Ccdc61, Cd72, Cdan1, Cdc42bpg, Cdca7, Cdh23, Cdh7, Cenpq, Cept1, Chaf1a, Chaf1b, Chrm2,
Cimap1d, Cish, Clrn3, Col27a1, Colec11, Commd8, Coq7, Corin, Crebzf, Cstb, Cyp2s1, Dcp1b, Ddt, Dennd2c, Dgkq, Dip2c, Dnajc9, Dnlz, Dtd1, Eef1d, Efnb1, Eif3f, Eif5a2, Elf4, Elovl1,
Elp3, Emd, Emilin3, Eml2, Ermp1, Esrrb, Esrrg, Ethe1, Etnk2, Etv3, Exog, Fam124b, Fam78b, Fan1, Fbxo17, Fgf15, Fndc8, Frmpd4, Frrs1, Frs3, Fsd1, Fstl1, Galntl5, Gfral, Ggct,
Gjb1, Glp1r, Glrx5, Gls, Gmps, Gpha2, Gpr37, Grin3a, Grm8, Gsx2, Gtf3a, Hdx, Hecw1, Hoxb13, Hoxb5, Hrh1, Dap, Il1rapl2, Impg1, Insl6, Iqsec3, Irx2, Itgb5, Kank4, Kat5,
Kbtbd3, Kcna3, Klhl34, Krt16, Lctl, Ldlrap1, LOC101928991, Lrp2bp, Lrrc27, Lrrc34, Lrrc8a, M6pr, Mark4, Mcm3, Mepe, Mgat5, Miga1, Mindy1, Mkks, Mpp4, Mpzl2, Mrap2, Mrpl35, Mrps11, Msgn1,
Msh6, Msto1, Mthfsd, Mtmr4, Mtus2, Myom3, Naa50, Ndst4, Ndufs8, Neu2, Ninl, Nlrp2, Nme5, Nodal, Myc, Nol7, Nr1h4, Nsun4, Nup210, Oasl2, Ocm, Odf4, Optn, Or2b11, Or52d1,
Orc3, Osbpl5, Otor, Palb2, Pank4, Panx2, Paqr8, Pars2, Pcdhac1, Pdcd1, Pdgfrl, Pdlim2, Pex14, Pfdn4, Pfkfb2, Pgghg, Pglyrp2, Pgm3, Pias4, PIH1D3, Pilrb1, Pknox1, Plaat1, Pnma5, Pon3,
Pou2af3, Pou2f1, Ppcs, Prss42, Psmg2, Pgf, Pttg1ip, Pym1, Qprt, Rab30, Rabl2, Rassf6, Rbm27, Rchy1, Rgs6, Rhoj, Rnf115, Rnf19b, Rnf222, Rnf41, Ropn1l, Rorc, Rragb, Ryk, S100a3,
Sclt1, Scn10a, Scnn1g, Sec16b, Sec24a, Sfn, Sgo2a, Spp1, Sgpp2, Sipa1l2, Sirt4, Slc22a23, Slc25a31, Slc35b2, Slc36a4, Slc38a4, Slc4a3, Slc6a8, Slc7a1, Slco2a1, Slco3a1, Smtnl2, Snap91, Snrnp25, Snx6,
Sptlc3, St6gal2, Stat6, Steap4, Stk3, Synj2bp, Tada2b, Taf13, Taok2, TAS2R7, Tbc1d2b, Tbc1d9b, Tbxas1, Tcp11l1, Tff3, Tfpi, Tle2, Tll1, Tmcc2, Tmco1, Tmem190, Traf5, Traf7, Trim36, Trim8,
Trip11, Tsfm, Tshz2, Tyw3, Upf2, Usp39, Usp50, Usp8, Utrn, Vars1, Vasp, Wwp2, Yif1a, Zcchc17, Zdhhc12, Zdhhc21, Zfp217, Zfp385b, Zfp521, Zfyve9, Zmpste24, ZNF275, ZNF384, ZNF764, Zscan29,
Zyx

Down-regulated or lower (300):
Trem2, Inhbe, Kcne5, Pole, ZNF7, Prrg1, Lin28a, Bmp2k, C15ORF43, St8sia6, Itgal, Thbs2, Cox18, Lrrc8b, Camk2a, Scube2, B9d1, CXORF57, Loxl4, Pcdha4, Lrg1, Trim50, Or10p1, Ms4a2, Raver2,
Cacng3, Tdrd6, Tmem212, Stk32a, S100a13, Arl15, Xcr1, Unc5d, Mst1r, Spa17, Amotl2, Nr3c1, Ticam1, Kcnk15, Frat2, Hrh3, Ttc36, Kcnk5, Gpr33, Il4ra, Prkcg, Camk1, Rarres1, Frem1, Dbf4,
Trim45, Hpgd, Mmp14, Vwa3b, Slco2b1, Map3k14, Ang, Bag4, Rtkn2, Thoc1, Ntn1, Zmynd10, Scgb1a1, Plekhh2, Creb3l4, Smarca1, Nmi, Cabp5, Acsm5, Ptchd3, Tmem47, LOC101928761, Smarcad1, Sh3tc1, Rpe65,
Gnb4, Crhr2, Prss46, C1ORF56, Rfx4, Noc4l, Erlin2, Htra4, Fstl4, Serpinc1, Or1q1, Epor, Epc2, Pcdh8, Cacna1g, Ttpal, Surf6, Tsnaxip1, Nr4a3, Cspg4, Slc2a9, Adam12, Sra1, Dnaaf19, Foxo1,
Etv4, Serpinb9, C7ORF31, Unc13b, Igsf9, Pcdh20, Polr1f, Klhl6, Fam98a, Spats2l, Slc28a1, Sh3tc2, Map3k15, Sox14, Rorb, Rac3, Zdhhc2, Gpr55, Epha2, Crygb, Trappc6a, Rbpms, Zfp14, Nudt13, Kcnk18,
Nckap1l, Zbtb37, Cenpk, Postn, Kirrel3, Ager, Egfl7, Lrguk, Pex7, Oas2, Popdc1, Pfkfb4, Cdc6, Rybp, Rgs9, Shisa7, Met, Astn2, C14ORF79, Tas2r131, Cdh4, Rs1, Tinagl1, Amhr2, Vip,
Eya1, Sorcs2, Cenpo, C5ORF28, C3ORF70, Slc35f4, Cxcl17, Otop1, ZNF613, Nat14, Sgms2, LOC100132146, Hoxd3, Pcsk1, AKR1C4, Slc66a1, Foxc1, Ap4s1, Spatc1, Ctxn1, Satl1, Hey2, Tac1, Slc44a5, Maoa,
Ppp1r17, Nccrp1, Tnfrsf1a, Spz1, Rnf169, Fads2, Samd14, Pigs, Cdc40, Cd177, Atp4b, Ncf2, Guf1, Timp3, Lepr, Slc17a3, Id4, Six6, Gramd4, Galnt13, Krt4, Tom1l1, Saxo2, Doc2b, Pwwp3b,
Asrgl1, Or2c1, Ccdc82, Npy1r, Cd3d, Hk2, N4bp2, Apobec4, Trim40, Mmrn1, Celf3, Cbfb, Pdzrn4, Xkr4, Zfp467, C16ORF46, Tmem8b, Igfals, Necab1, Slc38a11, C11ORF91, Csn3, Tbccd1, Atr, Gkn2,
Adad1, Senp1, ZNF777, Saxo6, Cep57l1, Wnt3a, Gnai2, Acr, ZNF483, Alpk1, Krtcap3, Megf10, Lrrc23, Drc5, Ajap1, Pik3r6, Zmat1, Lta, Fabp7, Zgpat, Grxcr1, Cst5, Hemgn, Pcdhga9, Kctd13,
Syt10, Por, Mtnr1b, Rccd1, Cib1, Krt1, Cbln1, Klrg2, Il17ra, Orai3, Mpp7, Kif11, Tram1, Hnrnpa2b1, Mov10, Nnat, Cdhr5, Il18, Abcb7, Rims3, Mcoln2, Erbin, Psme2, Tmem167, Serp2,
Rgmb, Herc6, Ptpro, Pth, A2m, Pcdhga4, Ltbr, Mgst2, Mfap5, Dlk2, Ripor2, Prkcq, Pcdhga7, Slc37a1, Ccdc57, Apoa1, Gdpd2, Fgfbp1, Styk1, Afp, Uaca, Tmem221, Mgat4c, Ecm2, Sgcd
